Organism: Homo sapiens
Source: Harmonizome dataset DisGeNET Gene-Disease Associations
Set type: disease
Association: gene-disease associations curated from genetic association studies
Measurement: genetic association by data aggregation from genome-wide association and other genetic association studies

Genes (12):
APP, ATN1, CD86, CXCL13, DYSF, FUS, IRF3, IRF7, SCN8A, SOD1, TARDBP, TNF

Set: General Paralysis
Link: https://www.disgenet.org/browser/0/1/0/C0205858
